Gene set: abdominal aortic aneurysm
Species: Homo sapiens
Database: Harmonizome dataset DISEASES Text-mining Gene-Disease Association Evidence Scores
Description: An aortic aneurysm that is located_in the abdominal aorta. (Human Disease Ontology, DOID_7693)
Set type: disease
Association: gene-disease associations from automated text-mining of biomedical literature
Measurement: association by text-mining

Genes (191):
AAAS MMP9 MMP2 APOE TIMP1 NCBP3 ITGA2 CRP MMP12 CCL2 MMP1 PGRMC1 CTSS CMA1 C1orf105 IL6 TIMP2 SERPINA5 CR1L SERPINC1 MMP3 ACE MFAP4 CST3 SPP1
ELN LDLR DAB2IP PLG MMP14 TIMP3 MMP8 ALB PLAU GPLD1 PHF12 CD68 F2 PLAT ARL4C ELANE MMP13 IL1B F3 LTBP4 TNXB MFAP2 TNXA FBXL20 HBA2
SERPINF2 HP HPR EXOC3 HBA1 PTGES FBN1 SELP C8G TNFRSF11B C8A TNNI3 SMUG1 BNIP1 RAB3IL1 CPB2 ENOSF1 CTSG PIGC LRSAM1 JUN ALYREF MTHFR RRBP1 IL9R
CEBPG C8B TNF VCAM1 HAS1 LOX BGN PRUNE2 TGFB1 SERPINE1 ARL6IP5 PTGER4 ALOX5 DDO ADAM17 TNNT2 BHMT2 ATG4B LCN2 DNM3 TGFBR1 COL3A1 ITGAM PCYT1A CTSD
BHMT MARCKSL1 ZFYVE1 NOS3 CLPS AURKC BAD ICAM1 CXCL8 BCO1 PTGS2 TGFBR2 THBD VEGFA SCPEP1 FLNB CTSB ITGA5 PCLAF MPO SORT1 CCR2 IL10 CD4 PRRC2A
AGTR1 MAL VCAN PRKAA2 LTB4R CKLF MMP24 C5AR1 GET4 PRKAA1 LARGE2 FRG2B AMH ATP6AP2 DUOX1 DNAJC16 TIMP4 PDE9A MAPK8 FKBP2 DUOX2 SLC1A7 IGF1 PTGER3 TNC
CD40LG CTSA FAM131C CNTN3 XYLT1 ANGPTL2 VWF HMGB1 CD79A AKR7A3 SELE SCNN1D ERAS TBPL1 ADCY7 LGALS3 MMP23B SERPINA3 CD69 HMOX1 UCN2 MMP25 CDC27 DCN MBL2
CDON TAS1R1 FGD1 PLA2G10 MMP28 KERA PPIA CCL3 PRKCD CCR5 CXCR2 EFEMP2 TPI1 CREM CAT DECR1
